microRNA set: GO0030332 cyclin binding
Species: Homo sapiens
Database: miEAA, miRWalk GO mature

microRNAs (105):
hsa-let-7a-5p, hsa-let-7b, hsa-let-7b-5p, hsa-let-7d-5p, hsa-let-7f-5p, hsa-miR-1-3p, hsa-miR-103a-3p, hsa-miR-106a-5p, hsa-miR-106b-5p, hsa-miR-107, hsa-miR-10b-5p, hsa-miR-1229-3p, hsa-miR-124-3p, hsa-miR-125a-5p, hsa-miR-125b-5p, hsa-miR-1260b, hsa-miR-129-5p, hsa-miR-1303, hsa-miR-132-3p, hsa-miR-133b, hsa-miR-137-3p, hsa-miR-145-5p, hsa-miR-146a-5p, hsa-miR-146b-5p, hsa-miR-155-5p,
hsa-miR-16-5p, hsa-miR-17-5p, hsa-miR-182-5p, hsa-miR-185-5p, hsa-miR-18a-3p, hsa-miR-18a-5p, hsa-miR-191-5p, hsa-miR-192-5p, hsa-miR-193a-3p, hsa-miR-193b-3p, hsa-miR-195-5p, hsa-miR-203a-3p, hsa-miR-208a-3p, hsa-miR-208b-3p, hsa-miR-20a-5p, hsa-miR-20b-5p, hsa-miR-21-5p, hsa-miR-212-3p, hsa-miR-215-5p, hsa-miR-218-5p, hsa-miR-22-3p, hsa-miR-221-3p, hsa-miR-23b-3p, hsa-miR-24-3p, hsa-miR-26a-5p,
hsa-miR-26b-5p, hsa-miR-28-5p, hsa-miR-298, hsa-miR-299-5p, hsa-miR-29a-3p, hsa-miR-29b-2-5p, hsa-miR-29b-3p, hsa-miR-29c-3p, hsa-miR-302a-3p, hsa-miR-302d-3p, hsa-miR-30a-3p, hsa-miR-31-5p, hsa-miR-320a-3p, hsa-miR-324-3p, hsa-miR-326, hsa-miR-335-5p, hsa-miR-345-5p, hsa-miR-34a-5p, hsa-miR-34b-3p, hsa-miR-34b-5p, hsa-miR-361-5p, hsa-miR-363-3p, hsa-miR-372-3p, hsa-miR-376a-3p, hsa-miR-423-3p,
hsa-miR-424-5p, hsa-miR-449a, hsa-miR-449b-5p, hsa-miR-503-5p, hsa-miR-505-5p, hsa-miR-515-3p, hsa-miR-519a-3p, hsa-miR-519b-3p, hsa-miR-519c-3p, hsa-miR-519d-3p, hsa-miR-519e-3p, hsa-miR-520a-3p, hsa-miR-520b-3p, hsa-miR-520h, hsa-miR-572, hsa-miR-590-3p, hsa-miR-615-3p, hsa-miR-639, hsa-miR-654-3p, hsa-miR-657, hsa-miR-663a, hsa-miR-744-5p, hsa-miR-877-5p, hsa-miR-885-5p, hsa-miR-92a-3p,
hsa-miR-92b-3p, hsa-miR-93-5p, hsa-miR-942-5p, hsa-miR-96-5p, hsa-miR-98-5p
